Organism: Homo sapiens
Source: Harmonizome dataset HumanCyc Pathways
Set type: pathway
Association: protein-pathway associations from curated pathways
Measurement: association by literature curation

Genes (7):
- COQ6 (coenzyme Q6, monooxygenase)
- PDSS1 (decaprenyl diphosphate synthase subunit 1)
- PDSS2 (decaprenyl diphosphate synthase subunit 2)
- COQ7 (coenzyme Q7, hydroxylase)
- COQ2 (coenzyme Q2, polyprenyltransferase)
- COQ3 (coenzyme Q3, methyltransferase)
- COQ5 (coenzyme Q5, methyltransferase)

Gene set: ubiquinol-10 biosynthesis
Link: http://humancyc.org/HUMAN/NEW-IMAGE?type=PATHWAY&object=PWY-5872
